Arylacetamide deacetylase family (AADAC)
Homo sapiens, HGNC gene groups

Identifier: HGNC group 465

Members (5):
- AADAC (arylacetamide deacetylase)
- AADACL2 (arylacetamide deacetylase like 2)
- AADACL3 (arylacetamide deacetylase like 3)
- AADACL4 (arylacetamide deacetylase like 4)
- NCEH1 (neutral cholesterol ester hydrolase 1)
